BRPF1 (Homo sapiens): relations recorded in MSigDB transcription factor motif sets

BRPF1 has its expression controlled by E2F1; E2F4; FOXA1; FOXO4; GTF3A; HNF4A; ITGAL; MYB; PAX2; RUNX2; SOX9; SP1; TAL1; TCF4; TFDP1; TFDP2; ZEB1.